RUNX1 (RUNX family transcription factor 1) (part 2 of 5)
Homo sapiens, TFLink, small- and large-scale evidence

Targets, continued:
DESI2 CCNL1 MIA2 PELI3 PRR11 DENND4A EXOC1L STK11IP SHARPIN LRIF1 GLT8D1 DCAF4 ZNF366 LTV1 CCNG1 TSSK1B EMP1 ARHGAP4 NONO ZNF33B TMEM225B CKM CD9 RAPGEF6 TRBV27
BTBD3 MAPK11 CNOT3 TAS2R1 CHGB RXFP3 ARHGDIA SPACA7 TMEM37 ANKRD13D NR4A3 HERC2 TRMT5 MYLIP SLC35E1 EEF2KMT UBFD1 PPP1R16B PSMG3 TFB2M OAS3 DNAAF5 EPB41 DPH7 MRPS31
PLIN5 BSCL2 C17orf75 TPR MBLAC1 C3orf22 DENND6A POLDIP2 PGM2 AREG CNRIP1 SPPL2B HUNK RRP15 TRAV36DV7 LENG1 MFRP KIAA0753 DGKA MSMP ESRP1 IL26 UNC50 DUSP14 NFATC2
ZNF85 CNTN4 PRLHR INPP5A MMEL1 GPBAR1 RANBP6 LTBP2 MYPN HLX SLC36A2 EPDR1 CYTIP UBR7 AMDHD2 CCDC126 CTXND1 CS SPMIP6 MAPK1 TC2N CCDC17 DGCR6L FAM3B PLAC8
SORT1 MSRB2 WWC3 TMEM25 SCARA3 CDC40 SOWAHC MS4A12 CAPZA2 NFKBIZ WBP4 FLOT1 NID1 CFAP53 GGN ACYP2 ERMAP EVL USP41P FBXO32 SLC6A5 SH3GLB2 TTF1 CBR1 LONP1
CBLN3 TCEAL9 TTC32 SIGLEC10 KCNE3 KRT14 CEACAM1 PI4K2B KRT26 GUCY1B1 SENP8 WDR45 SNX10 C4BPA PSMD8 PDXP CBY1 GTSF1 MPND OR2G6 SLAMF6 CDCA2 SDS RNF112 IL3
MST1R ZNF677 CLPSL2 C19orf53 CPNE7 ZFP14 MC4R PTCD2 MPZL1 MAD2L2 PSMG1 MUC4 ZDHHC2 ARHGAP40 CDKN2C CD99 RUNX1T1 BRF2 HMBS PLBD2 VGLL3 VPS35 CASP14 LRRC53 ANKRA2
GPR78 DEF8 LRRC47 STRN3 PARVB PACS1 COPS2 AP4E1 NPM2 CCDC39 TM4SF4 CLK1 CHRND PPP1R12C PCDHB2 NRAP SLC38A9 ARMH3 NDUFA13 CCL4L1 CD48 ATG9B EMC4 WDR11 IRX6
METTL26 CAPN3 SP5 YKT6 KRTAP13-1 KCNQ3 AKR1C2 CPLX2 TRBV5-6 SLC25A2 CCDC142 ADGRD2 TAFA4 FBLN5 DCDC2 TRIM66 FKBP3 LOC101059915 KDM8 TOR1A RXFP1 CHRDL2 NMT2 PHAF1 ANKRD13C
LGALS1 FCGR1BP TFAP4 COL8A1 ZNF550 DNAJC8 SEC24D PPP1R12B CATSPERH SLC35F5 OSGIN2 PEX26 EOGT TEX53 CRIM1 RCN2 DIRAS2 SLC9A8 PGK1 SEPTIN6 CHMP1A PHF21B MIXL1 SLC24A2 FZD2
ZNF197 MVB12A RPL23A PRR5 EBF3 NR4A1 PITPNB CYSTM1 TMEM191B LIME1 CTDNEP1 APOBEC3F ARL8B PALLD PXK ENTPD5 CX3CL1 TMEM54 TEX29 OR14A16 ZHX2 SIRPD REEP5 C1QTNF8 NECAP1
S1PR1 ACSF2 IGHV3-11 FNDC3A LHX2 EPN1 FAM229A WNK4 ATAD3B GPATCH3 DCHS2 STMN2 N4BP1 NFATC1 CASZ1 ATG3 RAD50 BICD1 PTP4A3 PYGB RSPH3 TMUB1 KIAA1328 CDK17 AP1AR
NEMP2 SEMA3D IGSF9 ZNF780A SHISAL1 XIRP2 SLC46A2 EMP2 OR10H1 MAST3 LRRIQ3 SLC47A2 WRNIP1 CORO2B SLC67A1 RNASE4 MALT1 SMC5 NMUR1 FBXL9P WEE1 EML3 SNX15 ZNFX1 CAD
VSTM4 MSANTD2 TNNI2 AIFM2 KIR2DL4 GP1BA MTURN SGCZ YBX1 FAM13B PDGFRB HACD1 LAMTOR4 ITM2C RAD54B DMKN OXER1 TRPA1 BCR ZFYVE28 CDK13 IL38 RNASE10 IGHV1-3 AKT1
CERKL WBP11 NEK3 STYK1 RXFP4 ERBB3 OR10J1 NWD2 CPB1 CDC50A FAM120B TMEM51 ELK1 KISS1 PBK ITGA11 TMEM214 NUPR1 TLE2 TMEM174 MTMR1 TOX OFCC1 RAB12 CC2D2A
MAGI2 ABI3BP LRFN5 UNC80 CENPH BLOC1S5-TXNDC5 ETS2 ZNHIT2 APOBEC3D LNP1 RAB6B TLE6 H2BC5 CCDC154 FOXL2NB ZNF16 TMCO6 WDR59 CRIP1 IL13RA2 MAP1A UBL4A SERTAD3 IFNGR2 MSR1
ANKRD13B KHDRBS3 ZBED8 SQLE ESM1 HHATL PAX8 PCLAF TNFAIP2 CTDSP1 TIAM2 ZAR1 IL36B SAA1 CNN2 NFRKB UBXN8 AFP ANGPTL4 ATP2C2 GVQW3 WASF1 FYB2 NR2C2 TMEM42
KLRG1 TIMM22 SRA1 FBXL15 TRIM41 NDUFB9 CHMP1B SCYL2 ARHGAP45 CLEC20A H2BC26 GAB4 RAB9A THTPA LRRCC1 PPIP5K2 EXD3 POLR3F SHISA4 TBL2 ZNF746 HMGB4 MRPL35 ADTRP PTPN14
RARB GPX7 SLC37A1 DYNC1H1 MDK COL9A1 MICU3 SLC71A2 SPATA17 TSHR TRAV12-1 AFF1 STMN1 PLAAT3 RFPL2 HOXC6 CDADC1 ACSBG1 PLCD1 LSM3 CFAP299 RNASEH2A GJB7 CZIB STX18
ZNF280C RTN4R TUBG2 CCDC9 IGHV1-58 DCAF5 H1-2 ZFP3 USP11 SLC6A2 TMEM196 NDUFS4 SGTA SLC35E2A IRX2-DT SLC66A3 NEUROD6 MEA1 UROS AKAIN1 PML MRPL16 RAD9A PLXNA1 PLEKHH3
DPF3 VAT1L CYFIP1 PTX3 SNRNP48 TMEM154 LRRC45 FHIP2A MAPK8IP3 CRACR2A ZBTB47 RDH12 CPAP AZU1 AANAT HERC6 SCIMP TMEM144 TUSC3 ALOX5AP USB1 SEC24A SCNN1D SEMA3A PFN4
CDH6 DYNLT5 PDCD4 KRAS BPIFB4 RAI14 ODF2L PRP4K HOXB6 GNG14 PSG7 C1QTNF3 TRBV30 ADGRF2P FAM43A THAP4 PFKFB3 PSPC1 C11orf91 QSOX1 AMH CORO1B TICAM2 FBXL17 APEX1
NOTCH4 BMP2 SMO L2HGDH PFKP POLDIP3 IGSF11 ZNF587B SFPQ CHCHD2 TCEANC2 STT3A WNT9A LAMA5 CEP250 BECN2 BMPER DDX17 MXD4 OR5AU1 ADO UVSSA SNAP25 EPSTI1 ULBP1
BCL6B ATP6V1G1 MDS2 SSTR4 RNF19B GPX4 CASP5 IFT122 NRIP1 RPL10A ARAP2 PLK5 CCL22 PLK2 GUK1 MT-ATP8 BASP1 DNAJC11 GOSR1 PSMB6 PRCD EPHA3 TRIP6 AHNAK CCDC97
CDH8 CFAP74 SKA1 C1orf232 TIMM17A STRN4 NYAP1 CCL13 CDK16 CYP2S1 MRS2 ZBTB10 FMNL1 HIKESHI RPL18A AQP5 TRMT10C FAM53C RGL4 CYB5R4 TP53I13 SH3BGRL3 MRPS23 P2RY2 SLCO4A1
NCBP1 OXGR1 TBX10 HOXA9 FASN SPPL3 WDR5 SYNGAP1 SH3BGRL CFAP45 SLC25A25 VSIG10L SHISA6 CHORDC1 KLF6 FAM25C NSUN7 TTC39A NGF WIPF1 TEX101 DUT SCHIP1 GAPDH USP48
FARSB KIAA1191 ANKRD40 FOXI2 ISY1 RASEF TMEM158 TRIM59 ZNF281 PSMD12 AHCTF1 TXNIP TSNAXIP1 ARHGAP9 ABLIM2 TRBV6-8 BRAT1 METRN SLC48A1 SELPLG H2AC20 MAP4K2 RANBP3L NOP9 BRD1
ACP2 YES1 LRRC4C ANGEL2 FOLR2 DRC4 RAPH1 INSRR PCP2 CNIH4 MORC3 TXN PRUNE1 XPO7 TNFSF11 PLEKHA4 HOXB7 MTHFD1L MAP3K19 SOD2 PLAAT4 FBXW8 GINS1 ZSCAN31 FSTL3
DDX39B CDK2 GOLM2 C22orf15 CEBPE HINT2 ARL14EPL ADNP2 NUP153 KHDC1 PPP1R3C PRKCA GPA33 ZNF697 ZCWPW2 LYG2 SRMS SGSM3 CACNB3 RAD23A ANKRD54 CFAP161 NEURL4 TEX22 ARFIP2
CDCP2 MXRA5 P3R3URF CRISPLD2 PLCH2 ATG9A TRGJP1 PRKAG3 E2F7 SLC26A3 GPR162 RHOF TUBB6 RNASEL MST1 C22orf23 CEP135 GABRA2 H2BC18 LRRC71 GOLGA4 AMPH PPCS CRMP1 SEMA4F
RUSC1 GLB1L CNIH2 WDR88 NDUFC1 ARHGEF33 SLC4A5 FCER1A SMIM24 SPART RTL3 SPRING ZPBP ST13 MIF4GD SCN4B ANO8 ASRGL1 VARS1 RUFY1 YPEL5 ITIH2 APOBEC3C ABCF3 SLC28A3
SDCBP ARX CFAP20 PRXL2A THRA MT-ND2 ATP6V0A2 IGLV8-61 ATP5MC3 P2RX5 PTK7 ADPRM CD320 SVIP EDA CDK1 NUP37 ALMS1 PARD6A PLA2G2A HIPK1 INPP5E P3H4 DRD3 ZNF227
TRBV20-1 EHD3 AKAP8 PSAT1 NOX3 KLHDC7A USP32 SCGB2A1 RECQL5 PYGL RSPO2 MINDY1 ZMYM4 DIS3L2 PPM1D ZNF35 GPR68 CPT1C GOLGA7 MRC2 A1BG SREBF1 FZD7 MAN2B2 PROCR
SPATS1 CCDC125 UFC1 PPFIBP2 TET3 AGXT LMAN2 FRMD4A C3orf85 HNF4G FAM133B IL3RA WIPI2 MGAT4C RPS25 ROR1 DDO PSMA6 SELENOS CLN5 HSD17B6 GTF2IRD2B HDIP1 ZNF586 CIB3
LCNL1 GRPR LRP6 MESD LDHC PEBP1 ATP6V0E2 MSH4 TMSB4X IGLV3-1 CPLX1 EFCAB5 TMEM121 BEX1 CTSK IFT46 PDPN MINDY4B MED12L PDE3A NFKBIA TOX2 CLPP KCNC1 MEIOC
ZNF772 HTR4 LUM ZNF793 YPEL3 C9orf153 DHX9 INTS13 SLC25A38 PARP11 RBM15B NUP43 IRF2BP2 KLHL22 PPP2R5E SCAF8 MAP3K2 OAS2 MAEA AMD1 CYBRD1 KLKB1 APCS NDUFA7 AK1
PALM SERPINE1 ADCY7 CUL2 HSPB1 PSORS1C1 CCZ1 PTGER1 SAR1B GLUD1 ACBD3 USP27X ASF1B NRN1L PRND PRR29 OMG MMS19 EFR3B AMZ2 HILPDA LYNX1 MIIP BTBD8 DSC1
METTL1 ELMO1 CLNK TSR3 TFF2 TTC28 ASAP3 ZNF502 CLEC2L HOMER2 FAHD2A USP29 ACAD8 TUNAR TTC3 RASSF4 SLC39A3 CES5A AFMID HMX1 KDM6B NMUR2 SHOX2 RAB3B IGHV7-4-1
AMFR SRSF6 PRSS45P MACROD2 PARP10 GAS2 HMGCL EPHA10 CEP192 EIF2B2 SLFN13 DHX32 CXorf38 CLEC4C RAB3GAP2 QKI NEUROD2 ME2 SPACA6 ZNF467 BOLA1 DBR1 RASL10A GH1 GJB2
PGM2L1 ARL5C INTS2 ELMOD3 LATS1 CEP57 ZNF292 RPRD1B GALNT18 PSG8 COL20A1 MT1M CPQ VARS2 SYNGR4 CSNK1G3 NRAS CFAP96 RTF1 HNRNPUL1 NIPAL1 PDE5A RIMS2 FXYD2 TMEM86B
TMEM87A TMEM131 TACC3 ZNF852 CLEC2D LRRC3B PRDM4 MUC7 VGLL4 POLR2M TECTB PLAUR GGT5 SLC22A7 RBFOX3 ADGRE5 MTNAP1 LSM11 VAPB ADAMDEC1 TMEM219 PRDX6 ARL15 EVPLL DYNLT2B
CCL14 ANXA8L1 TMED9 MRPL4 CFB AHR MAVS TMCO1 DMAC1 HIBADH OR2S2 GRK5 CCDC107 VPS37D ITGA8 CRISP1 C1orf141 HCLS1 POLR3G IGFBP3 CCDC102B ZNF391 LAMTOR5 SFXN2 CBR4
CD3E SP3 GIT1 RBM12 RBBP7 BCL9 FAM204A NOTUM PSMA3 CCDC138 SPNS2 NR1H3 AJAP1 LGALS4 INO80D DMRT1 WNT2 LINGO1 AHSP C5orf15 SYTL4 TNFRSF1B SART3 GATA5 CABYR
ARMCX1 OXNAD1 THBS4 FTH1 BEX5 ZDBF2 SCG5 CIRBP PPP1R3B RBM4 RGS12 KRTAP5-8 ZNF618 STRADA BMP8B SPATA31E1 IL2RG PPP1R1A GBX1 KARS1 CDS1 SEC22A PARVA COMMD10 SRPRB
TMOD2 SPRED1 NHP2 MAPK15 OAS1 TUBGCP3 MOB3C RGP1 DNAH5 ME3 IL16 HEXD HTR1E KIR3DL2 DOCK9 ZHX1 KIDINS220 WDR3 ARHGAP12 LACTB2 PTS FFAR2 CDON KCNC2 SIRT2
UBE2E3 ANP32A CMTM3 SLC16A2 CNNM1 RMDN3 CHD9 PRKCZ RPS6KL1 COL17A1 OAZ1 MTMR10 CAMKK2 ERMN MYL9 RCOR2 VTN PLEK HTRA3 FIMP1 NBPF12 TESK2 SH2D3A UBE2E2 EFL1
CD86 NFIL3 GCSAM ESCO1 RFFL HSD17B3 RGS3 ZNF266 GNG12 TENT5C GSDMB VPS25 KCNJ5 CTC1 TBCCD1 TP53BP1 KANSL1 CYBC1 C18orf54 CALR3 CFAP57 MKRN1 LEPROT PKM TRAV3
DOT1L CACNG5 EP300 GDPD2 CCDC15 TXNRD1 PRMT2IP OS9 PURB TNRC18 SNX5 IFT52 UBAP2 ABCD3 SYCE3 HDAC5 MGAT4A P2RX3 DAG1 ZC3H12A SRRM2 CDYL VPS26B NKX2-2 COX16
DVL1 TGFB1I1 DIABLO AP3S1 TNS3 TBK1 MARK2 TMEM179 CLEC16A EDARADD KCNF1 SNAP91 CAMK2G PRPS2 ARL2BP TIGD7 CHTOP EEF2K SLC18A2 MGLL ZNF414 FIRRM SERPINE3 DOHH OMD
CSF2 MRPL24 LMNB1 WFIKKN2 PIH1D2 ELF1 ZNF425 NPLOC4 PROK1 OR6C74 NOP53 TNFRSF21 NYAP2 PRKDC DYRK1B CFAP36 STRBP LEPR PTPN4 NRL ACAP1 AAAS AKNA INTS4 CENPE
MEGF9 PERM1 RSL1D1 PLOD1 CMC4 PEX19 HADHA GJA4 KRT18 AHCY SEMA5A PTPDC1 ANK1 COA7 TAF11 LPO G3BP1 HRG SLF2 ANO4 ADM ALDH3B1 VAMP3 NUDT8 PSD2
PYY NUSAP1 TLCD5 PPT1 RFPL4AL1 SETD5 ZWILCH CPD FBXO15 CYP1A1 SLC23A3 HERC3 CWF19L1 DENND1C C1orf185 PNPLA7 UBL3 SLC13A1 FOXRED1 TAFA2 ITGA1 MSTO1 TMEM229B IL17F TNK2
RNF220 AKAP1 COL11A2 AMPD3 NUDT3 CDKN1A LRCH2 TTLL13 VAC14 EMC3 ALG10B CALN1 STAU2 RBBP4 ENDOU PRDM9 INTS3 CEACAM19 BTNL2 CLPB SPIN2B LRRC23 HHIPL2 PLEKHG3 PRICKLE3
ZNF345 DUOXA2 BANF2 IGLC7 ETV3L CCNJ DGKD CTDSPL DHX34 PHLDB2 INKA2 ACSL5 SLC30A6 EIF3J TRAV6 TDRD12 TMEM235 SLC5A4 ARL14 FIGN MGAT5 GAL3ST4 CD55 SENP1 TMEM225
TMEM115 TMEM119 TNN EIF2B4 DEPDC1 ATP2B4 FZR1 COPS5 NPNT DPH3 CCR3 SPATA25 CLDN10 BEST2 CSTF3 RHCE CDH12 PLA2G4F KRT17 MRPL47 SLC25A48 PPIL6 LCAT DNAI7 AMER1
IGLV1-47 TOPAZ1 NOSTRIN TTC39C PRAME SIRAL2 CUL3 TXNL1 MAP4K1 EIF4EBP3 ALG11 POLA2 JAZF1 ZSCAN23 PKHD1 CDH18 MYCL MCM9 TEKT3 LIMS1 SLC22A10 METTL18 TDH RGS9BP CD177
ZBED5 ZFP42 ATP2B2 FGFRL1 MAN2C1 PCDHGB4 ENTREP1 HOMER3 APC2 HDHD5 SLC30A8 SLC24A3 SAMSN1 MEF2D EFCAB14 RNASE12 BMS1 ZFP92 NBL1 TMEM240 SLAMF9 CLK4 CLPTM1L EDN3 GRM7
IFT20 RNF224 TMCO2 SKP1 ABLIM3 BHMT2 DIAPH1 ZNF620 FREM3 RELT DNAL1 MAP3K12 PRKRIP1 RBM28 DLK1 CD46 PLGRKT TMEM244 SRCAP ADAT1 ENY2 MLXIPL DCLK3 VPS50 SUSD4
KIF17 MYO16 OLA1 NCAPD3 KCNK16 MED1 ZNF655 ITGA5 LZTS3 ZNF800 ISCA1 EVC2 ACSS1 CRISP3 SLC26A9 FGF2 MAGEC3 TUBA1C CA6 PAPOLA CIPC TIE1 GPR12 STXBP3 SH2B3
ATP6V0A1 NTAQ1 MT1E CEP120 ARIH2 DAND5 GNPDA2 KHDRBS2 PGAP6 ANKMY1 IL5 PPP3CC ZNF316 LY6K ALDH3A1 KCNT2 BRCA2 STRAP SLIRP ARHGAP15 PRUNE2 YIF1A LRRD1 C1QTNF7 PHF20
ZNF282 CDC42SE2 TIPRL CLN3 FOLR3 UTP11 SFSWAP CLEC4E PLAT MIDEAS RAX C9orf152 LRRC8A EXOC4 SRGN CROCC2 NABP1 CDHR1 TMEM53 FNDC9 DNAJB4 KCNJ2 TLR10 TMEM260 MISO1
RTN4RL1 SMCO2 CEBPG CARS1 RNF146 KCTD11 TGFB1 ISG15 LRRC46 GPS2 TIGAR CCR4 RPS15 GNG8 DCAF4L1 TMEM253 SCRIB METAP1D IQCC TAF4B MOCOS TDP1 ADH7 TM4SF18 SLC17A5
IVL DHCR24 HINT1 ASNSD1 TRGJP2 PTGIR RNPEP GLI3 ARFGAP1 CTSL ZFYVE16 AJUBA TUBB3 RILPL2 ATP1A4 RNASEK ALOX15B TMEM17 ZNF638 ATP6V1B1 NLRC3 KSR2 KLHL10 AGL ANKUB1
TSPAN31 S100A5 UGGT2 RAN KRT37 RPL11 ZNF177 XKR4 TMEM215 SIAH2 TARBP2 LTF SLC52A1 PTPN23 NOL12 EVA1C CHRNA9 TMF1 MAP6D1 GPRASP1 GAD2 TWF1 CALM1 ATL2 VKORC1L1
NDUFA5 CDC45 PTF1A OR11H4 ZNF717 GCN1 IGKV3D-20 GPS1 TTC23 DPP8 POR LYRM1 AMOTL2 ALDH1A1 ACADVL WIPI1 UBE3D ANO1 GNAT2 NF2 TRABD GALNT15 MRE11 MKNK1 GGA3
SSR2 KLHL13 LRRC1 ZC3H6 HRCT1 SNX20 HELB SFMBT1 KCTD6 CLDN3 ANKRD36B ELF4 IGLL5 GRIK4 CLASP2 TMEM139 NAA15 ADI1 TRAJ54 RNF11 LAMP5 PDC KIF3A DCP1B TCN1
SCMH1 MRPS14 ZNF616 ZC3H12D CYP4X1 GET1 ANO9 GCNT3 SRI NAA50 IQCN ZFR HOXB3 AMZ1 RGS8 GH2 LRATD1 ZNF790 TAF6L SNRNP70 LRRC10B PTPRH IGFL4 PGLS ZBED4
RPS27AP5 LGALSL CC2D1A KIAA1143 EDF1 TSLIG3A MTF2 KLK14 CHD1 ZNF267 KEL ILF2 LAMB1 WSCD2 VAMP4 NR2E3 ACR RAMP3 BLACE CHDH RSPO1 IQCM CFAP70 PET117 RPL12
ARHGAP28 ZNF34 ZC3H7A PLEKHM3 RAP1GAP UBR1 HK2 IFIT3 SUCLA2 TARS2 TTC13 EIF4G3 CD200R1 C2CD2L CHRNA2 IQCF1 IFT80 SPMIP1 TRAV10 CYP4F3 RBMX ANKRD33B KLHL27 HSPB2 PATZ1
CACTIN EMB C11orf21 PPP4R3A AKIRIN1 CDC42BPA ZNG1E DMP1 POLQ ARHGEF19 GTF2E2 CBR3 SYN2 ADCYAP1 GPR153 TMUB2 DNLZ CCDC86 SULT1B1 GATAD2B SLC5A6 SLC35F6 RHOU UQCC6 MR1
SERPING1 CHPT1 ADAM12 KMT2A PPP1CC ZNHIT1 ARHGAP18 DOK3 CRYBB2 STOML2 DNMT3B BCORL1 ZNF217 KCTD21 ZNF609 JAGN1 GMIP CFAP251 PDE4B GIMAP6 GORAB SLAIN2 ZDHHC20 NUDT11 SH2D7
GID8 CXCL16 METTL8 KANSL2 PCYOX1L TSEN54 SACK1G B9D2 PHC3 NUP35 SSH2 TAF1C QRFPR UBAP2L PITPNM2 BHLHA15 CDC37L1 HSPD1 KCP PTPRF PLAA UPF1 RAB17 RFC5 YTHDF2
NDUFS7 GALT PIP4P1 C6orf47 NCAPG2 JADE1 ZNF660 ANKRD52 CDC16 TCP11 KRTAP2-4 ENPEP ZNF385B BRIP1 SLC2A3 CTNS CFAP410 LEO1 SRF YTHDF3 RPRML MED16 TP73 MTERF1 CDHR2
ARMCX2 PPFIA3 CAPN5 CRLS1 SLC13A5 PSMC2 AFM PRDM1 OTUD6B PDLIM3 APOB TADA2B TMEM205 SMAD2 BDKRB2 MED17 SLC7A6OS GASK1A ETV7 PIK3CA STAT6 CD2AP GPATCH8 RSRC1 GIMAP1-GIMAP5
ERN1 NLGN4Y KRT8 ZNF273 ESPNL SAYSD1 MRPS12 GALR1 CNR1 SELENOH URB2 DCAF11 CD1C XPOT RPS4X KPNA4 C15orf40 ACY3 DNAAF6 IGLJ3 CCER1 PTCD1 IL12RB2 MYOF SIRPA
SMARCA4 RPS11 SCAF11 CMC1 SFTPC SLC9C1 TMEM102 USP51 PHPT1 XAF1 LRRC18 TBX5 EEF1B2 TANK TMEM9B ZNF211 PRR5-ARHGAP8 LAMB4 AK5 UGT1A1 USH1G C3 PHYHIPL WT1 TRRAP
OCA2 LRMDA RTF2 TELO2 CNTN2 ZC3H7B PRRT1B IGDCC3 SET TMC3 PPP2R3A CPLANE2 HSPB8 TONSL SPATA9 ZNF783 TRERF1 TAS2R39 TET2 PSKH2 DNAJA1 GNG3 DHX16 CENPS-CORT FOXP4
SAP18 NDUFB8 CNTNAP3B ITPKB XPO6 CD300LB ZNF561 COL7A1 HVCN1 BECN1 IGF2BP1 GATAD1 SYCP1 ZFP36L2 DDX19A CRYGN BCS1L LRIT3 CDK5RAP3 APOE TP53I11 ANKDD1A TMEM230 ZFP64 PHACTR1
PEF1 ASB5 C10orf55 BMP2K TNFSF15 RGL3 ALPI METTL9 VAMP7 CHRNA4 FITM1 RRP7A SETD1A OR4B1 TMEM120B TMEM129 PNOC ZIC5 ZFPL1 F7 ASXL1 RPSA TGIF2-RAB5IF HSD17B2 HNF1A
CNTNAP5 LY6G6D CHCHD3 GPR22 PLEKHH2 SPATA13 LTA BAZ2B KDF1 NBR1 GANAB RNPC3 PRSS16 PPP2CA MPC2 CFAP298 MUTYH IGHV4-39 GATA3 TPD52L1 CSAG1 TOR1AIP2 SETD2 ORAI3 HES3
MME TRAV26-2 THSD4 MMP7 OGT SIPA1L2 KIF18A TUBA4A TBR1 RASD1 RNMT ATP6V1G3 ZNF148 B4GALNT4 SRP9 SPRYD4 ZNF692 GAL3ST1 P2RY6 MESP1 NLRP3 BTF3L4 GPR65 MFSD6 AP5M1
ICE1 ALG2 KBTBD12 PLB1 ANKRD55 GABPB2 RBM44 IRF4 SLC17A7 ZFP91-CNTF PDAP1 UPF3A VWA5B1 PLS3 RADX MFSD12 EMC8 PKD1 DSN1 SLC10A5 RBMXL1 ZNF461 COX14 THAP7 HES6
CACHD1 FEM1C SLC16A1 NRP1 DLX3 FGL1 ESR2 GNB1 ZNF334 MED19 RPGRIP1L ATPSCKMT CIMAP1D NUDT21 CD209 RPP25L THAP2 SNAPIN PXDN NRXN1 RITA1 RCC1L CCDC13 FAM182B MT-ND3
MYCN TPM4 TRBV7-3 SERPINA10 SDR16C5 DDX23 MDGA2 RASL12 QPCT SLC60A1 P4HB BUB1 TRAM1L1 MTX2 DMBT1 CHRAC1 TRIM46 TCP1 GBF1 RIBC2 RETREG1 HFM1 DHFR2 CIZ1 PDGFD
DDR2 NT5DC3 L1CAM DSCAML1 ZBTB38 EMX1 TMEM265 TRIM6 CNTD1 IGLV3-9 SYCN SDK1 SARM1 STIM1 GNL3L SYNPO2 ZSCAN30 CAMKK1 PDCL3 ARRDC4 CCSAP PSMF1 PIK3C2A WDR31 EBLN1
TIAM1 LILRA2 MIX23 CPXM1 BMERB1 ZSCAN5B EXOSC7 SPATA31G1 SPRR2G COQ6 MIS18BP1 SEPTIN11 TMEM185B PLXNB2 CXCR2 BCO1 SENP5 ARF4 NOTCH2 PIAS3 VPS51 TRAIP PARL CEP152 FAM9C
COMMD5 MDH2 MGAT3 ZRSR2 RICTOR SENP7 ANKRD9 UBQLN1 LZTS1 EPHA2 LURAP1 CDH3 TMEM229A GPR132 CFAP107 ZNF625 THNSL1 TMEM60 SLC25A11 TRAJ37 POLR3D DRC7 ZC2HC1C ZNF181 ZNF705EP
SPINK8 ZNF182 OR10T2 RNF126 FYRD1 CFAP276 CISD2 KIAA0319 ROPN1L ABCA8 TIPE1 FLVCR2 BCL2 SLC25A6 PADI2 HEATR5B NHLRC1 ADAM23 NFIA PHF2 RPL28 PLA2G2F RNF41 CERCAM TNNI1
FOS GGCT TRBC2 JADE3 PGLYRP1 MED23 SLC26A1 SERINC1 UPK2 KIF22 FAM177A1 PIGN CHMP4A MALRD1 PDE1B MMP24 KLF5 RMP64 NUFIP1 PLD6 SGK2 PTCHD1 SIGLEC11 ADH5 KIAA1755
PTPRE P2RY12 FLT3 FAM81B JOSD2 LRP3 CEP97 ZNF486 BCL10 TWF2 NGLY1 FAXDC2 DENND4B USP39 FAM174A PLIN1 TAOK3 CASP1 FAM163B PDZRN3 CELA3A TLCD1 SYN1 FABP5 CNOT6
SULF2 CES2 WNT6 HYCC2 IFT70A TRAV8-3 TAMM41 CMA1 DCLK1 ZNF750 DYRK3 SCAND1 GNPDA1 TKTL1 SCRT2 IMP4 NECAB2 MSN RFXANK SETD1B ITGA2 MNMIP1 GABRA5 DPH1 TMEM14EP
TTLL2 ANGPT1 CIAO2A TCAF1 COPB2 STAMBP ATXN2L TEAD1 TRIM23 IFT38 PRSS51 NCMAP HRK PTPN22 ANKRD62 ECHS1 GLYATL1 RHBDD1 LY6G5C PJVK VPS26C ISM1 TMEM200A HSDL1 IGHV4-34
USP9X GMEB2 CATSPER2 CELSR1 POFUT3 XKR7 DMRTC2 QRSL1 ZFP90 GRHL3 SLC47A1 PTGR2 PLCZ1 SVIL ABCC10 INHBC DTX4 TMIGD3 PLAGL2 C2orf72 TMC8 MICAL1 GTF2H4 COL27A1 PAK1
TRAC GPALPP1 TEX9 KRTAP13-4 EVC ENO4 TMEM109 YOD1 KLF12 SURF1 LBH PTGES3L RAF1 DCP1A SPATA3 C1GALT1C1 ZFYVE1 CACNG8 STOX1 SMIM32 TEKTL1 CACNG2 NXPH4 TEDC1 CDS2
PEX5L DND1 CEACAM16 MASP2 PHLDB1 MED25 CHD4 FAM76A ENO3 TBX4 CDC25B TMEM151A NEMF FAR2 SLC39A11 BMAL1 B3GAT1 CCDC122 RRAS OLR1 KLHL9 AKAP11 LDB2 OSBPL7 ADGRL4
GLCE SERAC1 DIO2 FAM174B POLR3A SLFN5 ZC3H11A EDEM1 TAGAP PAX2 RTN3 RNF17 C6orf15 DCXR YBEY PCCB CPA6 PRPSAP2 ARID1B UBE3B SLC30A10 ZCCHC17 GLDN CYTH3 ARL17A
ELAVL1 RHOT2 NALF1 EPHB2 FAAP100 PRCP NR2F1 GFAP ZNF205 NCF1 WDR27 REEP6 PRDM8 MAGEA12 STARD6 ZFP28 WASHC5 IMP3 HMG20A STPG1 ZDHHC23 WDR62 SYNE3 CLASRP LY6E
MRPS22 PIK3CG CUX2 TPM1 CD300H AKAP8L LRIT1 EFR3A SIN3B ETS1 RAB11FIP4 GOLT1B CSTA CKAP2L GPRIN1 ARL4A RPA2 ODF2 TYW1 KSR1 APOBEC3B CERS6 BICRAL TRAT1 CERT1
PPIL4 MYRFL PHLDA1 SP2 NALF2 FBXO5 KRABD5 FBXO38 ZNF232 PDCL PTTG1 NME8 C1QTNF5 KRCC1 PCDHAC1 CDX2 TTLL11 CUL4A POM121L12 UTP3 ACER3 FCRL3 OR1L8 HMGN4 PGAM1
PTPRR STK4 DHX37 ANKRD18A TNIP1 RPS10 PRR23B POU6F1 LMBRD1 G6PD LRP5L TRBV6-7 SUPT20H HACD4 PNP MYBPHL ACSS2 CES3 NAA38 FAM228A CTRC DNAJA4 CD68 CSF3 CLDN23
SLC67A2 BAG4 GPSM1 TRIM4 CALCR TAF4 LARP1B GRAMD2B CCNT2 GUCA2B CSGALNACT2 ZNF141 IL1RAP F8 MT-CO2 FAM167A MRGPRE ACLY BLVRB CTNNAL1 KAT2B NCF2 CLSTN1 BCO2 KIAA0319L
TRBV6-6 RBP4 PSMA5 EIF2S3 YIPF4 H3C1 ZSWIM7 PPP1R2C CYYR1 MOCS1 HLA-F MICALL2 TSLIG3C SLC35F3 CHEK1 ATR PFKFB1 LSAMP PTPRCAP EEIG1 MYO1C MAP3K7 MYORG INPPL1 ZBTB37
ZNF653 CYCS UBE2J1 BLOC1S3 MYO1H IRGQ LDB3 CHMP2A BPGM MGAT4B TNFRSF14 NDEL1 HMGN5 TRIM15 LRIG2 AIPL1 UBE2Q1 TUSC2 TSPAN2 SORCS1 ZNF774 NDUFB7 NET1 LEMD1 UNC13A
CACNA1B SLC25A37 NSA2 SPTSSB WFDC10A MORN5 ZNF649 ABHD16A FAABTP SORBS1 GSDME KRT13 TTYH1 NENF MSGN1 SAXO4 SLC68A1 MPHOSPH10 SHISAL2B SREK1 C3orf36 SOS2 UFD1 TMPRSS5 SLC22A5
LAP3 C1orf21 SH3RF1 TSC22D3 MED26 WIZ CCDC196 HACL1 RUVBL2 TRAJ2 ARPIN SYTL3 NOL4 DR1 CLDN11 AHSA2P NXN MAFG BRICD5 H1-3 EP400P1 SUMO4 LIPA MAGEB2 CSRP2
RGS9 FAM193B KCTD8 URB1 ELAC2 GATB ZNF433 WDR4 POLR1F WDR12 TXNDC15 ZC3H8 DDX1 ATP2A1 CEP19 SSC4D TMEM140 LDLRAP1 TLR4 HAL GREP1 CBL RBM10 PM20D2 NANOGNB
PPP1R16A BCAS1 GALR2 MUC1 RRP8 LRCOL1 RFC1 CSRNP2 SOWAHB NDST1 SPEN RABEPK CYTH1 HPD NAA30 GTF3A ZNF880 MON1A DAZAP2 RPUSD4 NUAK1 RASSF1 OCSTAMP AMOTL1 ONECUT2
HOXA1 LMO1 FBXL19 SAMD7 BRD4 SPINK1 DYRK4 SLC12A5 ILRUN TUBA1A NAF1 RPP40 CTF1 CSNK1D MKI67 MCEE RNASE8 RTEL1-TNFRSF6B SVOPL DGKE BTF3 UAP1L1 G0S2 LRRC56 SLC44A1
HUS1B KCNB2 SLC30A4 TGFBR3L VIPR1 CD72 HNRNPK TMEM26 KRT12 ARMH4 CCT7 CELF6 MTMR9 QRFP ASB8 SETD3 MED11 TCF3 ALDH1B1 EPOP TIMM8B RPS6KC1 FAM53B OR9A4 CFAP418
SPIB ZDHHC18 RTBDN ZNF251 ZNF680 MRPL34 MUCL1 KRTAP9-1 CSF1 ATP6V1A TJP1 AGO1 ZNF829 SNX12 DEMA1 CNBD1 PGBD5 SLC25A3 AMPD2 ARL6IP4 ZNF627 CRIP2 MARCHF8 BROX MIOS
FBXL20 CNKSR1 RAX2 INIP ZDHHC24 PCYOX1 EXOC2 SNRPB2 AGTR1 MPHOSPH9 PROKR1 PDZRN4 IGLJ5 RXRG RNF2 PIGX TAX1BP1 PPP1R8 PTAR1 NOLC1 FAM131C POLL CAMK1D NPR2 DLX4
CARS2 MAP4K4 CAV1 TMEM63C WAPL CNNM3 ZNF485 RAI2 HLA-DMA CCDC152 PPP1R2B ZNF286B SNX2 FUBP1 SACK1D LPP REV1 AVPR1A ZNF501 IGLJ4 SURF2 HCAR2 DPPA5 OPA3 NRG2
JUNB PLEKHG5 HIVEP2 ZFHX4 BCAS2 IQCK PHLDB3 CTBP1 FHOD3 RNF31 ANKFY1 ZCCHC8 TUBB1 CTSZ ZNF782 MAN2A1 APRT EGFL8 TADA1 RC3H2 MTRR SH3YL1 IGLJ7 CCDC71 XXYLT1
PCK2 EHF EPS8L1 DEAF1 RASL11A FBXO11 CADM2 NBDY MTLN TSPAN10 PCDH9 CTSH PCDH7 MCCC1 MISFA SBK1 OSTF1 P2RX6 UBA5 CLEC3B TRIP11 DHFR UNC93B1 BCL2A1 NPAS1
CLCA1 EPHB6 BAP18 JCAD SLC35A5 ABHD6 ART4 NACAD CAT LIAS MGMT KCNJ14 PFKFB2 CDH17 RIN1 CSF2RB UBXN6 NCOA6 EGR4 SHANK2 ZIM2 NPHS1 TFRC ALG12 KCNQ5
XRCC2 DHRS9 SHLD2 GAS2L3 SNU13 NAPA FGF20 WFDC11 CBARP TCF15 CDKL3 CCDC85A MYO3A DHX15 TMEM183A INTS1 OPRL1 RSBN1L SLC19A1 LANCL1 FAM81A ZNF154 HEATR3 TUBD1 EPOR
KCNJ9 LBHD2 RPUSD3 IPCEF1 AARS1 SRSF10 MINK1 SARAF CACUL1 RAD23B RAB7A RHBDD2 HECW2 SHISA5 ANKRD36C MTARC1 PANK2 TTYH2 ABCB8 NKX3-2 DOCK3 SLC29A1 HLCS MAGED2 NAXE
POLR3C TMED8 PTMA AP4B1 CRELD1 LGR5 ZDHHC19 SMU1 STAT1 GPR88 SHCBP1 PLA2G4C SMIM17 CXCL8 RUFY4 LACTBL1 CHURC1 PHLPP2 HHAT RUNDC1 NPAS4 PNPLA4 BEND5 PCDHGC3 NDNF
UBIAD1 SLC39A7 MAPKAPK5 IFNLR1 ADM2 SLC35G5 COL9A3 IL17B STK32A CACNA1F PCDHB14 IL4I1 TAGLN EHD2 FN3K CHAC1 SHCBP1L BBIP1 ZNF71 ATP8B1 CETP ITPK1 NAIF1 LDLRAD4 AHRR
POLK THOC7 HHIP TMEM163 FERMT3 BTG2 RGL1 IMPACT POM121C SHTN1 ATP6V0C NPM1 TMPRSS2 CYP26B1 COX4I2 PAX5 SUSD5 PSTK BTBD19 COMMD7 CRTAP CCDC47 C2orf69 KCNIP1 TRAPPC8
CRB1 KRTAP6-1 RAB40B EML6 ITGA4 TRAPPC9 NOCT SGSH DCT WDR43 CFL2 FAM234B GAS7 WDR35 CA5B DNAAF4 VPS28 SLC19A3 SH3GL1 KGD4 TRGV5 PRSS22 ARHGAP26 C16orf95 MYCBPAP
FGF12 PCDHB3 SLC35A2 ZNF45 IGHJ6 CGRRF1 NIPAL2 ATXN7 PRSS33 TERF1 RDH5 MED31 ADRA2B ZCCHC24 NBPF9 SLC8B1 SERTAD1 SLC35A3 AOC1 ANKRD50 TPD52L3 ATXN7L3 TMEM243 TMEM52 MRM1
VSIG4 SH2B2 PRSS54 METTL15 C21orf58 PLA2G12B RGS2 DGAT1 JMY G6PC1 SDC4 USP20 C2orf76 MFAP3L MIS12 TAGLN2 RSPH1 RPL37A TSPO CENPV ABCB11 GPR17 MANBAL GSTP1 BCL2L14
TMBIM4 HNRNPC GNG4 IQSEC3 BRSK1 COX8C CEP85 TPGS2 NMRK1 CIT SLK ATP1A3 SSB DERL2 RHOT1 SNORC RAB5B DLGAP2 CLDN2 TDRD7 AADACL3 CORO7 GPR176 KLHDC4 ATP6V0D2
PEX6 ALOX15 GON7 KPTN EBNA1BP2 HEYL DDX39A CES1 SRD5A2 ADAMTS20 SNX17 SLITRK4 UST CXorf58 ADAMTSL5 TTBK1 ANKRD33 TRAV8-7 DENND11 PHOSPHO2 CA13 MCFD2 ANKRD31 NDUFAB1 CYP4F2
GOLIM4 KANTR DUSP4 CDKL5 TM6SF1 UBAP1L SCEL RNF217 DDX56 OR10G7 C1orf87 SUV39H2 SOX14 REXO5 DIXDC1 CA11 UBOX5 ADAMTS1 GPR146 EFCAB12 CELF2 FGGY SLC4A10 ATP5PD UBR4
PRKX APELA SMIM12 PRORP GPATCH4 SACK1E CELA2A SLC10A3 ATG10 PAK2 CCL27 BLTP1 GRINA AQP7 ZNF235 WDTC1 SLC10A4 COL14A1 RBPJL GJA3 SRFBP1 A4GALT GTPBP10 GNB3 ANKRD26
NUCLEOLIN LEFTY2 PTP4A2 CCDC141 ADPRHL1 CXCL2 CD3G NAV1 PGD ESD SPATA21 UNG PPM1L CCSER2 KRT36 CREB3L4 DCTN6 SSH1 MRPL11 VSX1 SMCHD1 UBA7 JKAMP DLG2 OSTC
PRDX4 UBAP1 POLR1C CDK2AP2 ADAM19 PIERCE2 CXCR3 GMPR2 PRDM16 MZT2B MTMR2 SWI5 TRIM61 UBXN1 C15orf61 TNFRSF25 MAP6 FAM180A BRAF IFNB1 PDZD2 PWWP3A OLFM3 LSM8 PC
H1-8 UBXN11 OR6C68 TRAJ17 SYT17 FSBP CYP2E1 MSH2 FCGRT DDHD2 TREX1 SHPK CLIP2 ACSL1 GSTCD CCDC137 TPBG MICOS10 INO80B SH3D19 INAFM2 CMPK1 VPS37B RALA MTCL1
TRBV13 IQCB1 HINT3 SMC2 KLK13 CCN5 FKBPL CRLF2 ALOX5 PFKFB4 SPHK1 CNOT7 CBX2 VHL MRPL17 CCNG2 TRIM67 CDAN1 MT-ATP6 GDF5-AS1 RAB7B DACT2 VEGFB FAM149A TGFA
OTOR RILPL1 GPR37L1 SLC10A6 BCL11B CCDC121 NDUFB4 NEIL3 SLFN14 AGO3 DAGLA ZNF454 ITM2A LSMEM1 CEP68 B3GNT2 ZNF524 CD81 MAPK12 OCIAD1 SKIL DNAJB7 SEPTIN5 PTPN6 ASCL2
CNFN RBM4B HPS1 NPSR1 TMED3 USP16 LTA4H BCAS3 MYMX SRP19 GPI CHTF18 CDC6 SELENOF TNFRSF4 TBC1D32 CCP110 DAAM1 DDX50 NDUFB6 GSTM4 MDC1 MFSD1 MMP11 INSM1
DNAJC7 LYPLAL1 CCDC25 ZNF268 POLR3K IGLV3-25 SCD ZNF20 CUL1 ZNF491 GLMN SLC18A3 SNAPC3 H2AC18 MAPKAPK2 SARS1 EGFL7 SNX6 HSD17B14 RBMXL3 NDUFA11 SPMIP8 HES5 SEPTIN10 TAPBPL
RAP2A AGPAT1 TEPSIN ARHGAP27 NPDC1 GPATCH2L CD163L1 TMEM256 CDH26 GON4L CACFD1 PRTN3 KRABD1 C14orf39 CARF MMD2 VAPA TRIM44 TMEM63A MTREX SPATC1 LMO3 LRWD1 GYS2 NHERF2
TBX18 TRMT1L AMTN HS3ST2 CLVS1 LIMS2 PTGES3 PEX7 KIF19 LHFPL6 DSC2 MARCHF4 KRT76 RUNX1 ABI2 TPSB2 SPINK2 AOX1 ABCD4 CCT4 HSCB ANO10 REL TRPM1 PXMP2
OCM2 INTU FADD ZNF853 TMEM72 WDR83OS TRBV5-1 CTAG2 SELENOI AKR1D1 MSL2 PTGFRN FH PPA2 SLC7A8 ABCE1 ASB10 HIRA CLYBL KRT7 CAMK2B DNA2 SAMD12 ATOSA GPRASP3
PMPCB SMARCE1 ATP5F1A TRBV19 IFI30 SLCO2A1 HBQ1 PLEKHF2 MT-CO3 SLC24A4 CD302 TSEN34 EDA2R SLC8A2 TSLIG3B FOXB1 UNC5D LRRK1 ALDH8A1 GVQW1 TMEM223 ELP2 NEUROD1 OR7A5 PLA1A
AMMECR1 SLC6A1 TAGLN3 FAM161B GPRIN2 OASL AGFG1 TET1 QRICH1 CFAP99 LYPD6 EYS RHOA ATP2A2 PGCKA1 KLF13 NTN3 ERVMER34-1 CCDC116 OR4D9 HELZ RBM48 GTF2H3 SLC15A2 CDC14A
TSR2 COPZ1 MAGOHB ECHDC1 SEC11C ZBTB49 PDZD11 PEX5 LIPT2 ASPA ZNF615 PLD3 THRAP3 INSL4 PHF21A INPP5D USHBP1 PLPPR4 WDPCP USP46 URGCP-MRPS24 ZNF518B EMC9 RNF13 FOSB
DERPC SEH1L NDUFA9 OVOL3 TEDC2 KL LRRTM4 FAM171A2 ELAPOR2 ODC1 GNPAT ERH IL13RA1 NUP50 VWC2L NOL11 FRZB PDE1C GPD1L ARL1 PEG10 KCNC3 GABRG3 ATP8B3 MBD3
CDC42EP2 PIK3CD INTS15 PDP2 DONSON PEX16 EIF3L NXPE2 CSAD LDLRAD2 ETNK2 KPNA2 DRC2 TGM2 DPM1 RHEBL1 PTGER2 HOXA13 ENTPD2 REP15 ZFP62 CNN3 TRBV3-1 EPB41L2 NEK7
